Peptidase M14, carboxypeptidase A
Homo sapiens, Harmonizome dataset InterPro Predicted Protein Domain Annotations

Link: https://www.ebi.ac.uk/interpro/entry/IPR000834
Set type: protein domain
Association: protein-protein domain associations by sequence similarity to domain signatures
Measurement: association by computational motif search

Genes (23):
- CPA6 (carboxypeptidase A6)
- CPA2 (carboxypeptidase A2)
- CPN1 (carboxypeptidase N subunit 1)
- CPD (carboxypeptidase D)
- AGBL1 (AGBL carboxypeptidase 1)
- CPA4 (carboxypeptidase A4)
- CPZ (carboxypeptidase Z)
- AGBL2 (AGBL carboxypeptidase 2)
- CPA1 (carboxypeptidase A1)
- AEBP1 (AE binding protein 1)
- CPB2 (carboxypeptidase B2)
- CPA3 (carboxypeptidase A3)
- CPA5 (carboxypeptidase A5)
- AGBL5 (AGBL carboxypeptidase 5)
- CPXM2 (carboxypeptidase X, M14 family member 2)
- CPM (carboxypeptidase M)
- AGTPBP1 (ATP/GTP binding carboxypeptidase 1)
- CPO (carboxypeptidase O)
- CPB1 (carboxypeptidase B1)
- CPXM1 (carboxypeptidase X, M14 family member 1)
- AGBL3 (AGBL carboxypeptidase 3)
- AGBL4 (AGBL carboxypeptidase 4)
- CPE (carboxypeptidase E)
